Organism: Homo sapiens
Source: Harmonizome dataset Phosphosite Textmining Biological Term Annotations
Set type: biological term
Association: protein-biological term associations by occurrence of biological term in abstracts of publications describing phosphosite on protein
Measurement: association by text-mining

Genes (77):
- MAPK9 (mitogen-activated protein kinase 9)
- AKT1 (AKT serine/threonine kinase 1)
- PTK2 (protein tyrosine kinase 2)
- PTPRJ (protein tyrosine phosphatase receptor type J)
- JUP (junction plakoglobin)
- H3C1 (H3 clustered histone 1)
- MAPK8 (mitogen-activated protein kinase 8)
- CHEK2 (checkpoint kinase 2)
- NUMB (NUMB endocytic adaptor protein)
- MSN (moesin)
- PKDCC (protein kinase domain containing, cytoplasmic)
- FZR1 (fizzy and cell division cycle 20 related 1)
- H3-3B (H3.3 histone B)
- PLCG1 (phospholipase C gamma 1)
- APBA2 (amyloid beta precursor protein binding family A member 2)
- PTPN1 (protein tyrosine phosphatase non-receptor type 1)
- TDP2 (tyrosyl-DNA phosphodiesterase 2)
- TP53 (tumor protein p53)
- DOK1 (docking protein 1)
- PKD1 (polycystin 1, transient receptor potential channel interacting)
- APLP2 (amyloid beta precursor like protein 2)
- MAPRE3 (microtubule associated protein RP/EB family member 3)
- RUNX1 (RUNX family transcription factor 1)
- TAOK2 (TAO kinase 2)
- NDRG1 (N-myc downstream regulated 1)
- CDK1 (cyclin dependent kinase 1)
- SKP2 (S-phase kinase associated protein 2)
- STAT3 (signal transducer and activator of transcription 3)
- MAPK3 (mitogen-activated protein kinase 3)
- FBXO5 (F-box protein 5)
- CTNNB1 (catenin beta 1)
- SNAI1 (snail family transcriptional repressor 1)
- DYNLT1 (dynein light chain Tctex-type 1)
- CDH5 (cadherin 5)
- CDH13 (cadherin 13)
- CDKN1B (cyclin dependent kinase inhibitor 1B)
- PARD6A (par-6 family cell polarity regulator alpha)
- CDC20 (cell division cycle 20)
- RACK1 (receptor for activated C kinase 1)
- MAPK1 (mitogen-activated protein kinase 1)
- SCRIB (scribble planar cell polarity protein)
- ERBB2 (erb-b2 receptor tyrosine kinase 2)
- APP (amyloid beta precursor protein)
- SMAD2 (SMAD family member 2)
- GJA1 (gap junction protein alpha 1)
- FOXO3 (forkhead box O3)
- PCBP1 (poly(rC) binding protein 1)
- EZR (ezrin)
- SNAI2 (snail family transcriptional repressor 2)
- CHEK1 (checkpoint kinase 1)
- CTNND1 (catenin delta 1)
- CDH2 (cadherin 2)
- USP37 (ubiquitin specific peptidase 37)
- YAP1 (Yes1 associated transcriptional regulator)
- MARCKS (myristoylated alanine rich protein kinase C substrate)
- PTK2B (protein tyrosine kinase 2 beta)
- NFE2L2 (NFE2 like bZIP transcription factor 2)
- PRKD1 (protein kinase D1)
- PSEN1 (presenilin 1)
- RDX (radixin)
- MUC1 (mucin 1, cell surface associated)
- GSK3B (glycogen synthase kinase 3 beta)
- APC (APC regulator of Wnt signaling pathway)
- NECTIN2 (nectin cell adhesion molecule 2)
- SMAD3 (SMAD family member 3)
- CDH1 (cadherin 1)
- AJUBA (ajuba LIM protein)
- SRC (SRC proto-oncogene, non-receptor tyrosine kinase)
- FOXO1 (forkhead box O1)
- BAD (BCL2 associated agonist of cell death)
- PXN (paxillin)
- RAB11FIP2 (RAB11 family interacting protein 2)
- MAPK14 (mitogen-activated protein kinase 14)
- GSK3A (glycogen synthase kinase 3 alpha)
- MET (MET proto-oncogene, receptor tyrosine kinase)
- CTTN (cortactin)
- ITGB1 (integrin subunit beta 1)

Set: cadherins
